HERPUD1 (Homo sapiens): relations recorded in curated interaction databases

HERPUD1 interacts with AMFR (IntAct/DIP/BioGRID) [PMID 17310145, 19223579, 21636303, 21965653, 24366945, 24496447 and 2 more]; APP (BioGRID) [PMID 21832049]; ARHGDIA (IntAct/BioGRID) [PMID 21900206]; ATF2 (BIND) [PMID 15546613]; ATG9A (IntAct/BioGRID) [PMID 28514442, 33961781]; C5AR2 (IntAct/BioGRID) [PMID 28298427]; CAPN15 (IntAct/BioGRID) [PMID 26186194, 28514442, 33961781]; CCR2 (IntAct/BioGRID) [PMID 28298427]; CD3D (HPRD) [PMID 18307982]; CD58 (IntAct/BioGRID/HPRD) [PMID 16169070]; CFTR (IntAct) [PMID 36012204]; CGRRF1 (BioGRID) [PMID 32614325]; CHRM2 (IntAct/BioGRID) [PMID 28298427]; CHUK (BIND) [PMID 15808510]; CTNNB1 (BIND) [PMID 15592430]; DERL1 (BioGRID) [PMID 16289116]; DERL2 (BioGRID) [PMID 23867461]; E2F1 (BIND) [PMID 11799067, 15706352]; E2F2 (BIND) [PMID 15706352]; E2F3 (BIND) [PMID 15706352]; E2F4 (BIND) [PMID 11799067, 15525513, 15706352, 15782160]; ERBB2 (BIND) [PMID 15380516]; ERG (BioGRID) [PMID 31699956]; ESR1 (BIND) [PMID 15808510]; EWSR1 (IntAct/BioGRID/HPRD) [PMID 16189514].
HERPUD1 interacts with F2RL1 (IntAct/BioGRID) [PMID 28298427]; FAM8A1 (IntAct/BioGRID) [PMID 28827405]; FUBP1 (BIND) [PMID 15502847]; H4C1 (BIND) [PMID 15765097]; H4C11 (BIND) [PMID 15765097]; H4C12 (BIND) [PMID 15765097]; H4C13 (BIND) [PMID 15765097]; H4C14 (BIND) [PMID 15765097]; H4C15 (BIND) [PMID 15765097]; H4C16 (BIND) [PMID 15765097]; H4C2 (BIND) [PMID 15765097]; H4C3 (BIND) [PMID 15765097]; H4C4 (BIND) [PMID 15765097]; H4C5 (BIND) [PMID 15765097]; H4C6 (BIND) [PMID 15765097]; H4C8 (BIND) [PMID 15765097]; H4C9 (BIND) [PMID 15765097]; HDAC1 (BIND) [PMID 15674334]; HNRNPL (BioGRID) [PMID 28611215]; HSP90B1 (BioGRID) [PMID 36348010]; HTT (BioGRID) [PMID 29430620]; IFI35 (BIND) [PMID 15380516]; IL1R1 (BioGRID) [PMID 20054003]; IL23A (BioGRID) [PMID 20054003]; IMPA2 (IntAct/HPRD) [PMID 16169070].
HERPUD1 interacts with JUN (BIND) [PMID 15546613]; KRT9 (BioGRID) [PMID 31699956]; LMBR1L (BioGRID) [PMID 31073040]; MYC (BIND) [PMID 15856024]; NCOA3 (BIND) [PMID 15808510]; NFATC2 (BIND) [PMID 15897878]; NOP2 (BioGRID) [PMID 36348010]; ORC2 (BIND) [PMID 15910003]; POLR2A (BIND) [PMID 15808510, 15899964]; POTEKP (BioGRID) [PMID 31699956]; PRKCD (BIND) [PMID 12805378]; PSEN1 (BioGRID/HPRD) [PMID 11799129, 14550564]; PSMD2 (BioGRID) [PMID 21149444]; RARA (BIND) [PMID 12805378]; RBL2 (BIND) [PMID 15525513]; RBM25 (BioGRID) [PMID 31699956]; REST (BIND) [PMID 15035981]; RNF4 (BioGRID) [PMID 29180619]; RPA2 (IntAct/BioGRID/HPRD) [PMID 16169070]; RPN1 (BioGRID) [PMID 34079125]; RPS16 (BioGRID) [PMID 31699956]; RPS27A (DIP) [PMID 17310145, 19223579]; RUNX3 (BioGRID) [PMID 29417297]; SEL1L (IntAct/BioGRID) [PMID 28827405]; SELENOS (BioGRID) [PMID 16289116].
HERPUD1 interacts with SFT2D1 (BioGRID) [PMID 33961781]; SH3RF1 (BioGRID) [PMID 17420289]; SIAH1 (BioGRID) [PMID 20604806]; SMARCA4 (BIND) [PMID 15035981]; SMARCC2 (BIND) [PMID 15035981]; SNCA (BioGRID) [PMID 20604806]; SNCAIP (BioGRID) [PMID 20604806]; SP1 (BIND) [PMID 15674334]; SPOP (BioGRID) [PMID 31699956]; SPSB4 (BioGRID) [PMID 33961781]; STARD9 (IntAct/BioGRID/HPRD) [PMID 16169070]; SYVN1 (IntAct/BioGRID/HPRD) [PMID 16289116, 18656546, 21149444, 23867461, 26424800, 26471130 and 4 more]; TAF1 (BIND) [PMID 15899964]; TBK1 (BioGRID) [PMID 28954889]; TCF7L2 (BIND) [PMID 16007074]; TOLLIP (IntAct/BioGRID) [PMID 20936779]; TP53 (BIND) [PMID 14623878, 15607964, 15674334]; TRIM25 (BioGRID) [PMID 29117863]; TRIM28 (BioGRID) [PMID 36348010]; UBA52 (DIP) [PMID 17310145, 19223579]; UBB (DIP) [PMID 17310145, 19223579]; UBC (IntAct/DIP/BioGRID) [PMID 14550564, 17310145, 19223579]; UBQLN1 (BioGRID) [PMID 18307982]; UBQLN2 (BioGRID/HPRD) [PMID 18307982, 30442662]; UBQLN4 (BioGRID) [PMID 18307982].
HERPUD1 interacts with UBXN6 (IntAct/HPRD) [PMID 18656546]; USP7 (IntAct/BioGRID/HPRD) [PMID 16713569]; VCP (BioGRID/HPRD) [PMID 16289116, 18656546]; XRCC5 (BIND) [PMID 15910003]; XRCC6 (IntAct/BioGRID) [PMID 21900206]; ZBTB17 (BIND) [PMID 15856024]; ZNF236 (BIND) [PMID 15897878].